Organism: Canis lupus familiaris
Source: Gene Ontology annotations
Aspect: biological process
Evidence codes: IEA electronic annotation

Genes annotated directly (1):
- APOE (apolipoprotein E): involved in, IEA

GO term: positive regulation of low-density lipoprotein particle receptor catabolic process
Any process that activates or increases the frequency, rate or extent of the chemical reactions and pathways resulting in the breakdown of low-density lipoprotein particle receptors.
Identifier: GO:0032805
Synonyms: positive regulation of low-density lipoprotein receptor breakdown; positive regulation of low-density lipoprotein receptor catabolic process; positive regulation of low-density lipoprotein receptor catabolism; positive regulation of low-density lipoprotein receptor degradation; up regulation of low-density lipoprotein receptor catabolic process; up-regulation of low-density lipoprotein receptor catabolic process
Parent terms: is a regulation of low-density lipoprotein particle receptor catabolic process; is a positive regulation of protein catabolic process; is a positive regulation of receptor catabolic process
Regulates: positively regulates low-density lipoprotein particle receptor catabolic process
